Organism: Homo sapiens
Source: Probes & Drugs

Targets (4):
- AVPR1A (arginine vasopressin receptor 1A): biochemical pActivity 7.04
- AVPR1B (arginine vasopressin receptor 1B): biochemical pActivity 8.82
- AVPR2 (arginine vasopressin receptor 2): biochemical pActivity 5.85
- OXTR (oxytocin receptor): biochemical pActivity 6.57

Compound: SSR 149415
